PC(18:3(9Z,12Z,15Z)/20:4(5Z,8Z,11Z,14Z))
Homo sapiens, Harmonizome dataset HMDB Metabolites of Enzymes

Link: http://www.hmdb.ca/metabolites/HMDB08213
Set type: metabolite
Association: protein-metabolite associations by manual literature curation
Measurement: association by literature curation

Genes (77):
- ATP11B (ATPase phospholipid transporting 11B (putative))
- ATP8B4 (ATPase phospholipid transporting 8B4 (putative))
- PLA2G4D (phospholipase A2 group IVD)
- PLB1 (phospholipase B1)
- ARFGAP1 (ARF GTPase activating protein 1)
- ATP8A2 (ATPase phospholipid transporting 8A2)
- ABCB4 (ATP binding cassette subfamily B member 4)
- ATP8B2 (ATPase phospholipid transporting 8B2)
- PLA2G5 (phospholipase A2 group V)
- LPCAT2 (lysophosphatidylcholine acyltransferase 2)
- PLA2G2A (phospholipase A2 group IIA)
- PLTP (phospholipid transfer protein)
- PLA2G15 (phospholipase A2 group XV)
- PLA2G2E (phospholipase A2 group IIE)
- MOGAT2 (monoacylglycerol O-acyltransferase 2)
- ATP8A1 (ATPase phospholipid transporting 8A1)
- PLA2G4F (phospholipase A2 group IVF)
- PCTP (phosphatidylcholine transfer protein)
- PLA2G12B (phospholipase A2 group XIIB)
- PNPLA6 (patatin like domain 6, lysophospholipase)
- LRAT (lecithin retinol acyltransferase)
- PLA2G10 (phospholipase A2 group X)
- PLSCR4 (phospholipid scramblase 4)
- LPCAT3 (lysophosphatidylcholine acyltransferase 3)
- ATP11A (ATPase phospholipid transporting 11A)
- ATP10A (ATPase phospholipid transporting 10A (putative))
- PLD4 (phospholipase D family member 4)
- PLA2G2F (phospholipase A2 group IIF)
- PLA2G4E (phospholipase A2 group IVE)
- PLA2G4A (phospholipase A2 group IVA)
- PITPNM3 (PITPNM family member 3)
- LYPLA1 (lysophospholipase 1)
- LPCAT1 (lysophosphatidylcholine acyltransferase 1)
- PLD3 (phospholipase D family member 3)
- ATP9A (ATPase phospholipid transporting 9A)
- ATP11C (ATPase phospholipid transporting 11C (ATP11C blood group))
- PEMT (phosphatidylethanolamine N-methyltransferase)
- PLA2G2D (phospholipase A2 group IID)
- PITPNA (phosphatidylinositol transfer protein alpha)
- PCYT1A (phosphate cytidylyltransferase 1A, choline)
- PEBP1 (phosphatidylethanolamine binding protein 1)
- PLA2G2C (phospholipase A2 group IIC)
- CHKA (choline kinase alpha)
- ATP8B1 (ATPase phospholipid transporting 8B1)
- PLA2G1B (phospholipase A2 group IB)
- PLA2G12A (phospholipase A2 group XIIA)
- PLSCR3 (phospholipid scramblase 3)
- PLA2G6 (phospholipase A2 group VI)
- LYPLA2 (lysophospholipase 2)
- PCYT1B (phosphate cytidylyltransferase 1B, choline)
- CLC (Charcot-Leyden crystal galectin)
- BDH1 (3-hydroxybutyrate dehydrogenase 1)
- PLSCR2 (phospholipid scramblase 2)
- PITPNM2 (phosphatidylinositol transfer protein membrane associated 2)
- PEBP4 (phosphatidylethanolamine binding protein 4)
- SGMS2 (sphingomyelin synthase 2)
- PLCD3 (phospholipase C delta 3)
- PLD2 (phospholipase D2)
- ATP10B (ATPase phospholipid transporting 10B (putative))
- PLA2G4C (phospholipase A2 group IVC)
- CEPT1 (choline/ethanolamine phosphotransferase 1)
- PTDSS1 (phosphatidylserine synthase 1)
- ATP8B3 (ATPase phospholipid transporting 8B3)
- PITPNM1 (phosphatidylinositol transfer protein membrane associated 1)
- PLD6 (phospholipase D family member 6)
- PITPNB (phosphatidylinositol transfer protein beta)
- LCAT (lecithin-cholesterol acyltransferase)
- ATP10D (ATPase phospholipid transporting 10D (putative))
- PLA2G4B (phospholipase A2 group IVB)
- APOA5 (apolipoprotein A5)
- PLA2G3 (phospholipase A2 group III)
- SGMS1 (sphingomyelin synthase 1)
- SCGB1A1 (secretoglobin family 1A member 1)
- PLD1 (phospholipase D1)
- CHPT1 (choline phosphotransferase 1)
- PLSCR5 (phospholipid scramblase family member 5)
- PLSCR1 (phospholipid scramblase 1)
